GO term: intralumenal vesicle formation
Species: Arabidopsis thaliana
Database: Gene Ontology annotations
Description: The invagination of the endosome membrane and resulting formation of a vesicle within the lumen of the endosome.
Identifier: GO:0070676
Synonyms: endosome membrane budding
Parent terms: is a vesicle budding from membrane; is a endosome organization
Aspect: biological process
Evidence codes: IBA biological aspect of ancestor; IDA direct assay; IMP mutant phenotype

Genes annotated directly (5):
- VPS20.2 (vacuolar protein sorting-associated protein 20.2): acts upstream of or within, IDA PMID:24812106
- VPS2.1 (SNF7 family protein): acts upstream of or within, IDA PMID:24812106
- SNF7.1 (SNF7 family protein): acts upstream of or within, IDA PMID:24812106
- VPS24.1 (SNF7 family protein): acts upstream of or within, IDA PMID:24812106
- AT1G20110 (RING/FYVE/PHD zinc finger superfamily protein): acts upstream of or within, IMP PMID:25438943 | involved in, IBA
